GO Biological Process Annotations 2025
Organism: Homo sapiens
Source: Harmonizome
curated annotations of genes with biological processes

regulation of epithelium regeneration: DUSP10, EPPK1
isopentenyl diphosphate biosynthetic process, mevalonate pathway: MVD, MVK, PMVK
  The chemical reactions and pathways resulting in the formation of isopentenyl diphosphate, via the intermediate mevalonate. This pathway converts acetate, in the form of acetyl-CoA, to isopentenyl diphosphate (IPP), the fundamental unit in isoprenoid biosynthesis, through a series of mevalonate intermediates. (Gene Ontology, GO_0019287)
renal tubule development: COL4A1, MEF2C, MTSS1, PRKD2, STAT1
  The progression of the renal tubule over time from its formation to the mature form. A renal tubule is a tube that filters, re-absorbs and secretes substances to rid an organism of waste and to play a role in fluid homeostasis. (Gene Ontology, GO_0061326)
evoked excitatory postsynaptic potential: BEGAIN
cell differentiation involved in kidney development: OSR1, SIX2
  The process in which relatively unspecialized cells acquire specialized structural and/or functional features that characterize the cells of the kidney as it progresses from its formation to the mature state. (Gene Ontology, GO_0061005)
positive regulation of oocyte maturation: BNC1, SIRT2
  Any process that activates or increases the frequency, rate or extent of oocyte maturation. (Gene Ontology, GO_1900195)
[4Fe-4S] cluster assembly: FDX2, FXN, ISCU, LYRM4, NFS1
pancreatic A cell differentiation: INSM1, PAX6, RFX6
  The process in which relatively unspecialized cells acquire specialized structural and functional features of a pancreatic A cell. A pancreatic A cell is a cell in the pancreas that secretes glucagon. (Gene Ontology, GO_0003310)
zonula adherens maintenance: CAMSAP3, KIFC3, PLEKHA7
  Maintaining the zonula adherens junction, the cell-cell adherens junction formed near the apex of epithelial cells. (Gene Ontology, GO_0045218)
bile acid secretion: ABCB4, SLC51A, SLC51B, NHERF1, UGT1A3
  The regulated release of bile acid, composed of any of a group of steroid carboxylic acids occurring in bile, by a cell or a tissue. (Gene Ontology, GO_0032782)
positive regulation of exo-alpha-sialidase activity: GBA3
regulation of pro-B cell differentiation: FLCN, FNIP1, HES5, LOC102724023, NOTCH1, NUDT21
  Any process that modulates the frequency, rate or extent of pro-B cell differentiation. (Gene Ontology, GO_2000973)
dGMP metabolic process: NT5C1A, NT5C2
  The chemical reactions and pathways involving dGMP, deoxyguanosine monophosphate (2'-deoxyguanosine 5'-phosphate). (Gene Ontology, GO_0046054)
isoprenoid biosynthetic process via mevalonate: HMGCS1, HMGCS2
positive regulation of oxygen metabolic process: LIPT2, MT3
  Any process that activates or increases the frequency, rate or extent of oxygen metabolic process. (Gene Ontology, GO_2000376)
histamine biosynthetic process: AIFM2, HECA
  The chemical reactions and pathways resulting in the formation of histamine, a physiologically active amine, found in plant and animal tissue and released from mast cells as part of an allergic reaction in humans. (Gene Ontology, GO_0001694)
negative regulation of autophagosome maturation: CLEC16A, PHF23, RUBCN, TMEM39A, UBQLN4
regulation of intracellular lipid transport: ABCA12, TMEM97
  Any process that modulates the frequency, rate or extent of the directed movement of lipids within cells. (Gene Ontology, GO_0032377)
left/right axis specification: CITED2, PITX2, PKD1L1, SETDB2
  The establishment, maintenance and elaboration of the left/right axis. The left/right axis is defined by a line that runs orthogonal to both the anterior/posterior and dorsal/ventral axes. Each side is defined from the viewpoint of the organism rather of the observer (as per anatomical axes). (Gene Ontology, GO_0070986)
cardiac left ventricle formation: HAND1, TBX5
  The developmental process pertaining to the initial formation of a left cardiac ventricle from unspecified parts. (Gene Ontology, GO_0003218)
farnesol catabolic process: AKR1B10, AKR1C3
  The chemical reactions and pathways resulting in the breakdown of the sesquiterpenoid alcohol farnesol, 3,7,11-trimethyl-2,6,10,dodecatrien-1-ol. (Gene Ontology, GO_0016488)
negative regulation of ovarian follicle development: AMH, HYAL3
regulation of renal water transport: INPP5K
  Any process that modulates the frequency, rate or extent of renal water transport. (Gene Ontology, GO_2001151)
regulation of heart growth: BASP1, DUSP6, PROX1, WT1
  Any process that modulates the rate or extent of heart growth. Heart growth is the increase in size or mass of the heart. (Gene Ontology, GO_0060420)
dermatan sulfate proteoglycan catabolic process: IDUA
cellular response to food: TRPA1
interleukin-17-mediated signaling pathway: IL17F, IL17RA, TRAF3IP2
trigeminal ganglion development: SIX4
  The process whose specific outcome is the progression of a trigeminal ganglion over time, from its formation to the mature structure. (Gene Ontology, GO_0061551)
endosome fission: CORO1C, TMCC1, WASHC5
negative regulation of elastin catabolic process: CST3
  Any process that decreases the rate, frequency or extent of elastin catabolism, the chemical reactions and pathways resulting in the breakdown of elastin. (Gene Ontology, GO_0060311)
